SIX6 (SIX homeobox 6)
Homo sapiens, ChEA3 tissue library, circulatory

Content: genes co-expressed with the factor in samples of this tissue

Co-expressed genes (300):
OR6C65 GHC-1077H7.2 CTD-3187F8.6 RP5-945F2.1 OR4A6P OR5BR1P VN1R53P KRTAP13-4 SPATA31E2P NOS2P4 IGHV3-25 OR2H1 OR2W1 POU5F1P7 RP11-468N14.11 TRBV5-7 PNPT1P2 DUX4L25 CH17-212P11.5 IGKV2D-24 SAGE2P CYP4F9P HAUS8P1 OR11J2P RP1-197J16.2
RP11-529A4.16 RP13-24G8.2 SYF2P1 VN1R104P AC245015.1 PPP1R26P3 PDX1 SPRR3 RP11-93H10.1 DMRTC1B DMRTC1 TOX3 OR4K6P AL121578.7 CT476828.20 CH17-224D4.1 AC079248.1 IGKJ5 RP1-292L20.2 RP11-814E24.1 RP11-432M8.5 PPIAL4G IGHD FAM30C ATP5PBP4
CTD-2351A8.1 IGHV3-57 KRTAP5-6 MTND4LP20 PRAMEF15 PRAMEF26 RP11-363G10.3 RP13-644M16.4 UBQLN1P1 OR5I1 TXNL1P1 BTBD19 GABRA2 RP11-436M15.1 TRAJ45 IGHJ6 ZNF585B RP11-501H19.2 FAM9A RP11-170L3.6 FGA OR6N2 PIPSL MROH7 GABRA1
GOLGA2P9 AC004019.10 KCNJ6 AC013439.4 TARM1 HLA-V HMGB3P20 TNFRSF13B HLA-F PRPS1P1 RP11-361M4.1 RP11-844G16.1 PEX12P1 RBM47 FAM90A10 TRBV7-4 TRIM71 AC009237.13 AC009237.5 AC130464.1 AC151960.1 IGKV3D-25 NR1H5P OR14C36 OR2U1P
OR51H2P PDCL2P1 RP11-323C15.1 RP11-432M8.20 RP11-529A4.9 OR6C66P REG3A LARP1BP3 C9orf152 DUX4L19 RP11-529O20.2 LINGO3 POU2AF1 MTND6P10 USP17L9P NUPR1 RP13-347D8.7 WDR87 IGKV1-33 NANOGP10 SBK1 KRT26 CRNN RP11-404K5.2 GRM2
BORCS8 CCER1 AC144838.2 RP11-321E2.2 HMGB1P17 ANTXRLP1 TRIM15 ADGRF2P MTND2P11 E2F4P1 ADAP1 TNRC18P3 RP11-633G11.1 TRAJ12 HSPE1P26 AC114783.1 PGAM4P2 GPRC5A MTND1P26 RP11-598D12.5 IGHJ3P ARRDC5 SALL4P2 IGKV1D-12 NMNAT1P3
RP11-249L12.1 TRGJP1 IGKV6-21 MUC7 TRAV38-1 CCDC182 GABRA3 MS4A1 IGLV6-57 PDP2 VN1R32P TRAV41 SLC12A5 RP11-405F3.2 USP17L22 MAGEB18 CR2 GPC2 RPL31P54 SEPTIN7P2 C12orf42 RP11-647P12.2 SAGE4P IGHV3-73 GOT2P1
MLECP1 TRBV19 DCANP1 MUC5B MTCYBP11 AC009784.4 REG1A AC073143.1 ACNATP CTC-457E21.5 ELL2P4 GAGE12H IGLV3-30 LLNLF-191E4.2 MTCO2P7 OR11Q1P OR2AS2P OR5T2 OR6D1P OR7E160P RP1-253B10.2 RP11-104D21.2 RP11-291C6.1 RP11-419C19.3 RP11-432M8.16
RP11-715G15.2 RP13-34L8.8 RPL23AP54 SAA3P SPRR1A TRGV11 DUX4L18 CDRT15P2 CD19 ZNF19 RP11-578F21.4 RP11-815I9.3 CFAP70 IGKV2-30 PRAMEF5 BNIP3P2 IGKJ4 QTRT1P1 RP11-496I2.7 UBQLN4P2 CSH1 GOLGA6L2 FRG2IP TMEM78 CFAP65
TRAJ39 OR51A6P RP11-1003J3.1 RP11-368M16.7 IGHV3-32 TRAJ19 IGHV3-53 OR52E7P RP11-188P8.3 CYP11B1 KRTAP24-1 RP11-362I1.2 FAM90A13 BANK1 REG1B TMCO5B RP11-702C7.2 CH507-254M2.5 RP5-1050K3.3 TNR PCYT1B TNRC18P2 TRIM53BP LYZL6 TRBV7-7
TTBK1 IFT81 REXO1L2P ALB SRRM4 RP11-32B5.5 CBX1P5 GAD2 TRAJ13 PABPC1P6 OR4H12P GOLGA2 KIR2DL4 TRBJ1-3 AC137527.2 AC067945.3 RP11-111A24.2 AC110754.3 IGHV1-24 NDP RP11-345K9.3 TRIM49B KCNK6 CTNNA2 AC005609.2
TRBV3-1 IGKJ2 RP4-673D20.5 IGSF9 CNNM1 IGKV1-5 RPL9P33 GTF2F2P2 RP3-428A13.1 CYP4A43P RP11-642E20.2 RP11-793L10.1 TRAJ33 FAM30B ZNF965P OLIG1 RP5-1174J21.2 CTD-2501O3.2 CH17-60O17.7 TRBJ1-2 SLC22A9 TREML5P RP11-639F1.2 PLA2G2F PRKCB
